# KMRC2

Organism: Homo sapiens
Source: Harmonizome dataset CCLE Cell Line Gene CNV Profiles
Set type: cell line
Association: gene-cell line associations by copy number variation of gene across cell lines
Measurement: copy number variation by microarray

cell line derived from kidney (Cancer Cell Line Encyclopedia)

High copy number (193):
LOC283914, STK33, CNOT1, ACOX1, TEN1, TEN1-CDK3, SIGLEC5, LOC100134317, LINC00665, FAM241B, ETV1, SIGLEC14, KIF4B, SLC36A1, SLC36A2, FAT2, ZNF300, PPP1R2B, HAND1, SAP30L, SLC36A3, MIR3141, SGCD, MRPL22, TIMD4,
LARP1, HAVCR1, HAVCR2, CNOT8, GPX3, ZNF300P1, CCDC69, GM2A, GEMIN5, MFAP3, FAM114A2, SAP30L-AS1, ANXA6, LSM11, THG1L, SOX30, NIPAL4, NMUR2, FAM157A, SPARC, G3BP1, GARIN3, MED7, ITK, CYFIP2,
FNDC9, SPINK1, FAXDC2, GLRA1, TNIP1, C5orf52, CLINT1, ADAM19, SPINK9, ATOX1, APOD, GABRA6, RBM22, SYNPO, GABRB2, DCTN4, C5orf46, SCGB3A2, GALNT10, GRIA1, NDST1, CD74, SPINK14, SPINK6, SPINK7,
CCNG1, NUDCD2, ADRA1B, CCNJL, FABP6, TTC1, PWWP2A, LOC285629, SPINK13, C1QTNF2, JAKMIP2, LOC285627, IL12B, UBLCP1, STK32A, TCOF1, RPS14, SLU7, PTTG1, MIR3142, ZBED8, MIR146A, GABRG2, HMMR, MAT2B,
DPYSL3, JAKMIP2-AS1, FBXO38, MYOZ3, RNF145, IRGM, LOC285626, CDX1, SLC6A7, ARSI, CAMK2A, PPP2R2B-IT1, ATP10B, SPINK5, IL17B, GRPEL2, PCYOX1L, HTR4, GABRA1, ADRB2, PDGFRB, CSF1R, HMGXB3, TIGD6, SLC26A2,
ARHGEF37, AFAP1L1, EBF1, SMIM3, PPARGC1B, SH3TC2, POU4F3, GPR151, SMYD2, CARMN, MIR143, MIR145, CSNK1A1, GRXCR2, ABLIM3, MIR548F3, PPP2R2B, PLAC8L1, PRELID2, TCERG1, SH3RF2, CENPF, MIR585, LINC01366, C5orf58,
MIR378E, FOXI1, MIR3912, LCP2, NPM1, GABRP, LARS1, PDE6A, RBM27, EFCAB9, SPDL1, KCNMB1, UBTD2, SH3PXD2B, TLX3, FGF18, MIR218-2, RPL26L1, LOC100268168, ERGIC1, SNORA74B, ATP6V0E1, CREBRF, BNIP1, STC2,
NKX2-5, RANBP17, LOC285593, PTPN14, GYPB, RGPD4, RARS1, FBLL1, MIR103B1, PANK3, MIR103A1, WWC1, DUSP1, NEURL1B, BOD1, UGT2B28, KCNIP1, FLJ16171

Low copy number (743):
NCKIPSD, MTHFR, PAPLN, EOLA2, AGTPBP1, TEX264, DMBT1, DACH2, LINC00319, WDR47, HSPB7, CLCNKA, OSBPL5, LOC642929, AQP7P3, APOBEC3B, MTMR7, PDPR, RIN3, NEGR1-IT1, APOBEC3A_B, BCAS1, POTEF, LRRC37A5P, GNG10,
UGCG, MIR4668, SUSD1, SHOC1, MIR4267, KLF4, OR13C4, OR13F1, OR13D1, LOC286367, OR13C9, RPL23AP7, PPP3R2, RNF20, RAD23B, OR2K2, OR13C8, OR13C3, NIPSNAP3B, NIPSNAP3A, CCZ1B, MTLN, MALL, PGAP4, FRRS1L,
ACTL7B, MIR32, ABITRAM, ACTL7A, TMEM245, SMC2, TXN, TXNDC8, PRR5-ARHGAP8, TAL2, ACOT1, SNORD103C, SDC3, INIP, LRR1, RPS29, RPL36AL, MGAT2, DNAAF2, MECR, CAVIN4, TMEFF1, MSANTD3-TMEFF1, GRIN3A, LOC100507334,
LINC01599, VCPKMT, NEMF, ARF6, KLHDC2, ZNF189, BAAT, MRPL50, ALDOB, PUM1, ELP1, FKTN, POLE2, KLHDC1, VTI1A, MUSK, SNORD103A, SNORD103B, TMEM200B, TMEM38B, STX17-AS1, MSANTD3, SPEN-AS1, LINC01588, PTPN3,
CTNNAL1, ZNF483, PTGR1, ECPAS, UQCRHL, FSD1L, SLC44A1, MIR2278, MIR24-1, MIR3074, MIR23B, MIR27B, SLC35D2, TMX1, LINC00640, DNAJC25-GNG10, DNAJC25, L2HGDH, XPA, NCBP1, CCDC180, MATN1-AS1, HSDL2, SRSF4, RET,
PTPRU, SOS2, FERMT2, TEX10, HEMGN, ANP32B, TRMO, FOXE1, SNHG12, SNORD99, SNORA61, SNORA44, SNORA16A, RAB42, RNU11, TAF12, TRNAU1AP, OPRD1, EAPP, UGT2B15, SRARP, LOC100132781, CTSV, ZNF782, HABP4,
ZNF510, ZNF367, LOC441455, PRXL2C, FANCC, LOC158434, CFL2, HSD17B3, DMAC2L, CDKL1, GAS2L1P2, TMOD1, TDRD7, LOC100499484, SUGT1P4-STRA6LP-CCDC180, MATN1, ABHD12B, EPB41, PTGDR, PTGER2, TXNDC16, GNPNAT1, STX17, ALG2, SEC61B,
NANS, SRM, EXOSC10, LOC100288069, GALNT12, DDI2, YTHDF2, SLC25A34, GMEB1, FBLIM1, PLEKHM2, XKR8, TRIM14, SCARNA1, PPP1R8, RPA2, THEMIS2, ATP5IF1, DNAJC8, ANGPTL7, MTOR-AS1, MTOR, EYA3, STX12, ZBTB17,
ANKS6, SPTSSA, AGMAT, MED18, NR4A3, IGBP1P1, FRMD6-AS1, TMEM191C, CDC14B, LINC00092, RTRAF, MAP4K5, FAR2P1, TSTD2, SESN2, PYGL, TRIM9, DNAJC16, CYLC2, ERO1A, NID2, TGFBR1, ERP44, MASP2, TARDBP,
MBIP, TMEM82, PLPPR1, PPP2R3C, BMP4, MIR5580, PTCSC3, SPEN, OR13C5, PSMA6, UBIAD1, FBXO2, MAD2L2, FBXO6, FBXO44, DISP3, IFI6, LOC728554, CTRC, CASP9, EFHD2, SNX6, INSM2, ATP13A2, MIR548Y,
FGR, FBP1, FBP2, SLC71A3P, SDHB, ATL1, LOC158435, PHACTR4, ERCC6L2-AS1, PADI6, PADI4, LILRA3, SEC23A, GEMIN2, RPL10L, VCAN, OR13C2, GNG2, NFKBIA, TAS1R2, MIR4695, ALDH4A1, TMEM51-AS1, MIR4420, CIROZ,
LPAR1, TBC1D2, NKX2-1, NKX2-8, SFTA3, CELA2B, SMPDL3B, PNN, CNIH1, GMFB, CGRRF1, CDKN3, BRMS1L, PTAFR, FAM76A, MYOM3, DRAXIN, ABCA1, FSCB, FHAD1, MIR378F, PNRC2, MIRLET7D, MIRLET7F1, MIRLET7A1,
SLC71A2, LINC02603, NUTM2F, ANKRD19P, BICD2, CD164L2, MIR4291, BARX1, PTPDC1, GPR3, KIAA0586, DACT1, TIMM9, TOMM20L, PSMA3, SAV1, PTBP3, IFNLR1, SNORD127, PRAMEF16, TRAPPC6B, FAM120AOS, PRAMEF17, FGD3, KIAA1958,
NBL1, NINJ1, DHRS7, L3HYPDH, GPR135, NIPAL3, SRRM1, DDHD1, GRHL3, MIR3651, SNORA84, LINC00475, NOL8, KLHDC7A, ARHGAP5-AS1, IFFO2, PSMC6, STYX, LOC100128361, SYTL1, LOC644961, TMEM222, FAM177A1, IL22RA1, INVS,
NUMB, EMC1, FAM43B, RCC1, SNHG3, PLA2G2D, RNF186, MIA2, CAMK2N1, MUL1, LINC01141, PLA2G2E, RPL21P28, OTUD3, PLA2G2C, UBXN10, PLA2G2F, PAX9, DFFA, VWA5B1, HMGCL, GALE, LYPLA2, CNR2, FUCA1,
LINC00520, TBPL2, WDHD1, SOCS4, MAPK1IP1L, FBXO34, OGN, MRTO4, LOC100506730, DLGAP5, AGTRAP, LOC100288846, CORO2A, AREL1, ACOT6, PROX2, FCF1, RPS6KL1, DLST, YLPM1, PNMA1, PRORP, FOS, PGF, LINC01220,
TMED10, DNAL1, NEK9, ACOT4, JDP2, LGALS3, UBR4, RALGAPA1, RIOX1, MAP3K6, FCN3, SLC25A21-AS1, GPR33, MIR4709, ISCA2, NPC2, ZNF410, ENTPD5, PTGR2, HNRNPR, ZNF436-AS1, ZNF436, SRSF10, PRAMEF19, LOC391003,
AHDC1, ZNF169, G2E3, ARID4A, WASF2, SIX1, ASPN, ACTR10, PADI2, LOC284632, PRAMEF20, LOC100132077, NIN, ACTL8, SIX6, MICOS10, RCC2, PADI3, C14orf39, ZC2HC1C, EIF2B2, MLH3, MICOS10-NBL1, ACYP1, SUSD3,
FAM120A2P, RCAN3AS, STPG1, RCAN3, JKAMP, CCDC175, HTR6, LOC100128076, OMD, IPPK, WDTC1, CORT, CENPS, CENPS-CORT, PGD, AOPEP, HP1BP3, SH2D5, CDA, KIF17, PINK1, SLC66A1, AKR7A2, PLA2G2A, CELA2A,
SSTR1, CLEC14A, RPL11, TMEM51, OR4K1, ID3, ELOA, ELOA-AS1, PITHD1, KTN1-AS1, KTN1, RPL13AP3, MIR4308, AKR7A3, NAA30, AP5M1, CCDC198, ASAP3, GPATCH2L, CFAP107, RNU6-48P, DHRS3, AADACL4, MIR4632, SLC9A1,
NPPA-AS1, NPPB, NPPA, KIAA2013, C9orf152, ALDH6A1, BBOF1, GPR137C, DTD2, MIR4505, ZNF484, SIX4, HTR1D, TRMT5, PCNX4, PSMA3-AS1, TMEM260, LOC100507346, CDC50B, FRMD6-AS2, MIR624, ERCC6L2, ARHGEF10L, BAZ1A, LOC100506071,
TMEM253, FKBP3, DORIP1, FAM120A, PHF2, WNK2, PSEN1, TEX46, IRF2BPL, CASZ1, PDPN, CIPC, EGLN3, SELENON, LOC646471, MTFR1L, AUNIP, PAQR7, OR4M1, STRN3, LAPTM5, RUNX3, DDOST, E2F2, ATG14,
ACOT2, SAMD4A, GCH1, PPM1A, AKR7L, PRAMEF12, EXOC5, SYF2, MIR4503, FBXO33, TGFB3, LINC00641, RSRP1, ADAM20, AADACL3, OTX2, KLHL28, CLCN6, SYNDIG1L, VRTN, MIR5586, HNRNPK, QNG1, MIR7-1, SLC28A3,
MIIP, COQ6, FAM161B, ABCD4, VSX2, LINC00648, ARMH4, SLC38A6, MIR4670, SCFD1, MFAP2, LINC01551, FOXG1, KLF14, PADI1, COCH, ZNF219, ARHGEF40, RNASE7, RNASE8, TNFRSF1B, SLC39A2, NDRG2, TPPP2, C1QA,
EPHA8, RBP7, ZBTB40, NFIL3, LZIC, NMNAT1, CTNNBIP1, OR4K2, OR4K14, LDLRAP1, MIR4684, DCAF4, TENT5B, TRNP1, ARHGAP5, OR5AU1, SPTLC1, AP4S1, HEATR5A, HECTD1, OR4K15, MIR3917, STMN1, MIR4707, RBM23,
HAUS4, C14orf93, AJUBA, PRMT5, WNT4, TRIM63, SLC30A2, TNFRSF8, PIK3CD-AS1, PIK3CD, LDLRAD2, PLA2G5, CLIC4, LOC100506801, PRPF39, ADAM20P1, PDIK1L, TCEA3, MIS18BP1, SLC7A7, ERG28, FAM110D, ZNF593, IFT43, RAP1GAP,
LRRC74A, VASH1, CATSPER4, CNKSR1, SH3BGRL3, CEP85, LOC145474, MED6, ISCA1, OR4K5, SVEP1, OSGEP, APEX1, KLHL33, PIP4P1, PNP, RNASE10, OR4Q3, RNASE12, SRP54, RMI1, GKAP1, PI4KAP2, ROR2, LINC03033,
OR4K17, TEP1, OR4N5, OR11H4, TTC5, SNORD126, RPPH1, CCNB1IP1, OR11H6, OR11G2, WDR89, SGPP1, SLIRP, SLIRP-OT1, MIR3115, ALKBH1, SPTLC2, SNW1, MNAT1, KDM1A, ECM2, RBM25, SEL1L, ZDHHC22, MIR3910-2,
MIR3910-1, RPGRIP1, TOX4, METTL3, ERH, SLC39A9, OR4K13, RAB2B, SNORD8, LOC100129316, EXD2, SNORD9, METTL17, SUPT16H, PLEKHD1, RNASE1, RNASE6, C1QC, EDDM3B, UBE4B, EDDM3A, NOXRED1, MIR1260A, NGB, AUH,
ARG2, PIGH, RDH11, VTI1B, NCMAP, MIR4253, OR10G3, SALL2, ZFYVE1, KDF1, PELI2, EXTL1, PAX7, DAD1, CDH24, PSMB5, PSMB11, CEBPE
